Disease: Simpson-Golabi-Behmel syndrome type 1
Species: Homo sapiens
Database: GenCC gene-disease validity submissions
Identifier: MONDO:0020602

Genes (1):
- GPC3 (glypican 3): definitive (x-linked, Ambry Genetics); strong (x-linked, Labcorp Genetics (formerly Invitae)) PMID:10232747 PMID:10402475; definitive (x-linked, G2P) PMID:8589713 PMID:9950367; strong (x-linked, PanelApp Australia)
